Organism: Danio rerio
Source: Gene Ontology annotations
Aspect: molecular function
Evidence codes: IBA biological aspect of ancestor; IEA electronic annotation

Genes annotated directly (6):
- echdc3 (enoyl-CoA hydratase domain containing 3): enables, IBA
- l3hypdh (trans-L-3-hydroxyproline dehydratase): enables, IBA; IEA
- naxd (NAD(P)HX dehydratase): enables, IEA
- ca10b (carbonic anhydrase 10 (inactive)b): enables, IBA
- enosf1 (enolase superfamily member 1): enables, IBA; IEA
- tgds (TDP-glucose 4,6-dehydratase): enables, IEA

Further genes annotated to more specific terms (34):
apip, auh, ca10a, ca12, ca14, ca15b, ca2, ca4a, ca4b, ca4c, ca6, ca8, ca9, cahz, car15, cbsb, dglucy, echdc2, echs1, ehhadh, eno1a, eno4, fasn, fh, gatd1,
gmds, hacd1, hacd2, hacd3, hacd4, park7, ptgis, si:ch211-173d10.4, tbxas1

GO term: hydro-lyase activity
Catalysis of the cleavage of a carbon-oxygen bond by elimination of water.
Identifier: GO:0016836
Parent terms: is a carbon-oxygen lyase activity
Child terms with annotated genes: carbonate dehydratase activity (15); cystathionine beta-synthase activity (1); enoyl-CoA hydratase activity (8); fumarate hydratase activity (1); methylglutaconyl-CoA hydratase activity (1); phosphopyruvate hydratase activity (2); GDP-mannose 4,6-dehydratase activity (1); dTDP-glucose 4,6-dehydratase activity (1); (3R)-hydroxyacyl-[acyl-carrier-protein] dehydratase activity (1); glyoxalase III activity (2); methylthioribulose 1-phosphate dehydratase activity (1); ATP-dependent NAD(P)H-hydrate dehydratase activity (1); D-glutamate cyclase activity (1); L-fuconate dehydratase activity (1); trans-L-3-hydroxyproline dehydratase activity (1); UDP-glucose 4,6-dehydratase activity (1); hydroperoxy icosatetraenoate dehydratase activity (2); glyoxalase (glycolic acid-forming) activity (1)
